Organism: Homo sapiens
Source: miEAA, miRTarBase mature

microRNAs (1):
- hsa-miR-335-5p

microRNA set: TMPRSS13
